Organism: Mus musculus
Source: miEAA, miRPathDB GO Biological process mature

microRNAs (6):
- mmu-miR-152-3p
- mmu-miR-148b-3p
- mmu-miR-125b-2-3p
- mmu-miR-201-5p
- mmu-miR-1960
- mmu-miR-148a-3p

microRNA set: regulation of cell-substrate adhesion
